Natural Killer CD56+ dim cell, Pancreas, Pancreatic Ductal Adenocarcinoma
Homo sapiens, CellMarker 2.0

Papers: Identification, Validation, and Utilization of Immune Cells in Pancreatic Ductal Adenocarcinoma Based on Marker Genes. Frontiers in immunology 2021 (PMID 33986743)
Tissue: Pancreas
Condition: Pancreatic Ductal Adenocarcinoma

Marker genes (1):
- KIR3DL1 (killer cell immunoglobulin like receptor, three Ig domains and long cytoplasmic tail 1): experiment (PMID 33986743)
